Organism: Mus musculus
Source: Alliance of Genome Resources curated wild-type expression
Aspect: anatomical structure

Genes expressed here (7):
- Vasn (vasorin): (TS28, RNA in situ) PMID:15247411
- Lum (lumican): (TS28, immunohistochemistry) PMID:24272803
- Tnr (tenascin R): (TS27, immunohistochemistry) PMID:1696875
- Cspg4 (chondroitin sulfate proteoglycan 4): (TS28, immunohistochemistry) PMID:26543095
- Tagln2 (transgelin 2): (TS28, immunohistochemistry) PMID:12049783
- Bgn (biglycan): (TS27, immunohistochemistry) PMID:24272803; (TS28, immunohistochemistry) PMID:24272803
- Carmn (cardiac mesoderm enhancer-associated non-coding RNA): (TS28, knock-in reporter) PMID:34694145

Structure: aorta tunica media
Identifier: EMAPA:35138
Parent terms: part of aorta wall
